# nitrate reductase (quinone) activity

Organism: Escherichia coli K-12
Source: Gene Ontology annotations
Aspect: molecular function
Evidence codes: IEA electronic annotation

Catalysis of the reaction: a quinol + nitrate = a quinone + H2O + nitrite.

Genes annotated directly: enables, IEA (6):
- narV (nitrate reductase Z subunit gamma)
- narI (nitrate reductase A subunit gamma)
- narG (nitrate reductase A subunit alpha)
- narY (nitrate reductase Z subunit beta)
- narH (nitrate reductase A subunit beta)
- narZ (nitrate reductase Z subunit alpha)

Identifier: GO:0160182
Parent terms: is a nitrate reductase activity
